Disease: large congenital melanocytic nevus
Species: Homo sapiens
Database: GenCC gene-disease validity submissions
Identifier: MONDO:0044792

Genes (1):
- BRAF (B-Raf proto-oncogene, serine/threonine kinase): strong (autosomal dominant, PanelApp Australia) PMID:18042262 PMID:19206169
